Organism: Homo sapiens
Source: miEAA, miRWalk GO mature

microRNAs (7):
hsa-miR-335-5p, hsa-let-7b-5p, hsa-miR-488-5p, hsa-miR-26b-5p, hsa-miR-132-3p, hsa-miR-27b-3p, hsa-miR-488-3p

microRNA set: GO0046483 heterocycle metabolic process
